PD231776
Homo sapiens, Probes & Drugs

Targets (5):
- ALDH1A1 (aldehyde dehydrogenase 1 family member A1): biochemical pActivity 5.1
- FBXO3 (F-box protein 3): biochemical pActivity 4.45
- FTL (ferritin light chain): biochemical pActivity 4.85
- HTT (huntingtin): biochemical pActivity 7.05
- LMNA (lamin A/C): biochemical pActivity 4.8
